# Folate biosynthesis

Organism: Drosophila melanogaster
Source: FlyEnrichr library KEGG 2019
Set type: genes taking part in a curated pathway

Genes (40):
- GstO2 (Glutathione S transferase O2)
- CG6083 (uncharacterized protein)
- se (sepia)
- Dhfr (Dihydrofolate reductase)
- Fpgs2 (Folylpolyglutamate synthase 2)
- CG12766 (uncharacterized protein)
- ARY (Aldo-keto reductase on Y)
- Alp1 (Alkaline phosphatase 1)
- mal (maroon-like)
- CG12116 (uncharacterized protein)
- Dhpr (Dihydropteridine reductase)
- CG3292
- l(3)72Dp (lethal (3) 72Dp)
- Alp12 (Alkaline phosphatase 12)
- Alp8 (Alkaline phosphatase 8)
- Alp10 (Alkaline phosphatase 10)
- Alp2 (Alkaline phosphatase 2)
- Alp13 (Alkaline phosphatase 13)
- Trhn (Tryptophan hydroxylase neuronal)
- CG9436 (uncharacterized protein)
- CG10638 (uncharacterized protein)
- Mocs2B (Molybdenum cofactor synthesis 2B)
- pr (purple)
- Sptr (Sepiapterin reductase)
- Akr1B (Aldo-keto reductase 1B)
- Pu (Punch)
- Mocs1 (Molybdenum cofactor synthesis 1)
- cin (cinnamon)
- Fpgs1 (Folylpolyglutamate synthase 1)
- Alp4 (Alkaline phosphatase 4)
- Alp5 (Alkaline phosphatase 5)
- CG10863 (uncharacterized protein)
- phu (phurba tashi)
- Hn (Henna)
- Alp11 (Alkaline phosphatase 11)
- Alp9 (Alkaline phosphatase 9)
- Pcd (pterin-4a-carbinolamine dehydratase)
- GstO3 (Glutathione S transferase O3)
- ple (pale)
- CG1809
